Organism: Rattus norvegicus
Source: Rat Genome Database disease ontology annotations
Evidence codes: ISO sequence orthology

Genes annotated directly (4):
- Ace (angiotensin I converting enzyme): ISO PMID:20438364
- Cdk1 (cyclin-dependent kinase 1): ISO PMID:15017593
- Ddr2 (discoidin domain receptor tyrosine kinase 2): disease progression, ISO PMID:29043607
- Ifitm1 (interferon induced transmembrane protein 1): disease progression, ISO PMID:29043607

Disease: gallbladder adenocarcinoma
A gallbladder carcinoma that derives from epithelial cells of glandular origin.
Identifier: DOID:3500
Synonyms: adenocarcinoma of the gallbladder
Parent terms: is a adenocarcinoma; is a gallbladder carcinoma
